Phenotype: posterior lateral line nerve development
Species: Danio rerio
Database: ZFIN single-gene phenotypes, by affected structure or process
Description: The process whose specific outcome is the progression of the posterior lateral line nerve over time, from its formation to the mature structure. The posterior lateral line nerve innervates hair cells of the PLL and projects to an octavolateralis column in the hindbrain that consists of the medial octavolateralis nucleus (MON), the caudal octavolateralis nucleus, and the magnocellular nucleus.
Identifier: GO:0048918
Synonyms: caudal lateral line nerve development; PLLN development
Parent terms: is a lateral line nerve development; part of posterior lateral line system development
Child terms with annotated genes: efferent axon development in posterior lateral line nerve (1); posterior lateral line nerve glial cell differentiation (5); afferent axon development in posterior lateral line nerve (2)
Aspect: biological process

Genes whose perturbation gives this phenotype (4):
- med12 (mediator complex subunit 12): (disrupted) med12<ta76b/ta76b> ZDB-PUB-060724-4
- anos1a (anosmin 1a): (disrupted) kca66Tg + MO2-anos1a ZDB-PUB-080701-1; (disrupted) zf106Tg + MO2-anos1a ZDB-PUB-080701-1
- tcf15 (transcription factor 15): (decreased process quality) tcf15<stl159/stl159>; sl3Tg ZDB-PUB-220714-5; (decreased process quality) tcf15<stl159/stl159>; zf148Tg ZDB-PUB-220714-5; (decreased process quality) tcf15<stl159/stl159> ZDB-PUB-220714-5
- aldh1a2 (aldehyde dehydrogenase 1 family, member A2): (process quality) aldh1a2<i26/i26> ZDB-PUB-060724-4

Further genes annotated to more specific terms (8):
- adgrg6 (adhesion G protein-coupled receptor G6)
- eif2b3 (eukaryotic translation initiation factor 2B subunit gamma)
- kifbp (kinesin family binding protein)
- ndrg4 (NDRG family member 4)
- neurog1 (neurogenin 1)
- nsfa (N-ethylmaleimide-sensitive factor a)
- prnprs3 (prion protein, related sequence 3)
- sec63 (SEC63 homolog, protein translocation regulator)
